Organism: Gallus gallus
Source: miEAA, miRBase Chromosomes mature

microRNAs (25):
- gga-let-7j-3p
- gga-let-7j-5p
- gga-let-7k-3p
- gga-let-7k-5p
- gga-miR-12252-3p
- gga-miR-12252-5p
- gga-miR-12253-3p
- gga-miR-12253-5p
- gga-miR-135a-3-3p
- gga-miR-135a-5p
- gga-miR-1669
- gga-miR-1797
- gga-miR-205a
- gga-miR-205c-3p
- gga-miR-205c-5p
- gga-miR-29b-2-5p
- gga-miR-29b-3p
- gga-miR-29c-3p
- gga-miR-29c-5p
- gga-miR-6602-5p
- gga-miR-6607-5p
- gga-miR-6618-5p
- gga-miR-6654-3p
- gga-miR-7454-3p
- gga-miR-7454-5p

microRNA set: Chromosome 26
